# Breast_invasive_ductal_carcinoma_cell

Organism: Homo sapiens
Source: Enrichr library Jensen TISSUES
Set type: genes or proteins expressed in a tissue or cell type
Resource: http://tissues.jensenlab.org/

Genes (9):
- KRT72 (keratin 72)
- NENF (neudesin neurotrophic factor)
- NDUFS3 (NADH:ubiquinone oxidoreductase core subunit S3)
- THBS3 (thrombospondin 3)
- UQCRC2 (ubiquinol-cytochrome c reductase core protein 2)
- INSIG2 (insulin induced gene 2)
- CTHRC1 (collagen triple helix repeat containing 1)
- TSHZ2 (teashirt zinc finger homeobox 2)
- AEBP1 (AE binding protein 1)
